Organism: Homo sapiens
Source: DisGeNET, all sources
Class: Disease or Syndrome

Score 0.3 or more (4):
- NF2 (NF2, moesin-ezrin-radixin like (MERLIN) tumor suppressor)
- SMARCB1 (SWI/SNF related BAF chromatin remodeling complex subunit B1)
- LZTR1 (leucine zipper like post translational regulator 1)
- COQ6 (coenzyme Q6, monooxygenase)

Score below 0.1, mostly text-mined (11):
BIRC5, INSL4, EPCAM, MMP8, NPR3, MAP3K14, HAND1, UBD, ACKR3, DNAJB7, SLC5A8

Disease: Neurofibromatosis, Type 3, mixed central and peripheral
UMLS: C2931480
